Compounds and their targets, Probes & Drugs
Organism: Homo sapiens

ACETYL PODOCARPIC ACID ANHYDRIDE: NR1H3 (agonist; biochemical pActivity 9.0; cellular pActivity 9.0); NR1H2 (agonist; biochemical pActivity 9.0; cellular pActivity 9.0)
GSK2945 (hydrochloride): NR1H3 (biochemical pActivity 4.2); NR1D1 (biochemical pActivity 7.3)
Bevurogant: NR1H3 (biochemical pActivity 5.0); KCNH2 (cellular pActivity 4.8); RORC (biochemical pActivity 7.37; cellular pActivity 6.82)
SR-9009: NR1H3 (biochemical pActivity 5.2); NR1D1 (agonist; biochemical pActivity 6.17; cellular pActivity 6.16); NR1D2 (agonist; biochemical pActivity 6.1; cellular pActivity 5.53)
Cholenic Acid: NR1H3 (biochemical pActivity 5.52); EPHA2 (biochemical pActivity 4.4)
BE-24566B: NR1H3 (biochemical pActivity 5.7); NR1H2 (biochemical pActivity 5.7)
SB-300079: NR1H3 (biochemical pActivity 5.8); NR1H2 (biochemical pActivity 6.07)
US9073931, E1: NR1H3 (biochemical pActivity 5.85); NR1H2 (biochemical pActivity 6.72)
PD084204: NR1H3 (biochemical pActivity 6.25); NR1H2 (biochemical pActivity 7.3)
BMS-779788: NR1H3 (biochemical pActivity 6.26; cellular pActivity 6.66); NR1H2 (agonist; biochemical pActivity 6.08; cellular pActivity 6.6; drug target); RXRA (cellular pActivity 7.85)
PD119361: NR1H3 (biochemical pActivity 6.46; cellular pActivity 5.8); NR1H2 (biochemical pActivity 7.2; cellular pActivity 7.17)
US9006244, E2a: NR1H3 (biochemical pActivity 6.5); NR1H2 (biochemical pActivity 7.7)
PD180362: NR1H3 (biochemical pActivity 6.55; cellular pActivity 5.37); NR1H2 (biochemical pActivity 7.39; cellular pActivity 5.49)
PD085215: NR1H3 (biochemical pActivity 6.68; cellular pActivity 5.1); NR1H2 (biochemical pActivity 8.0; cellular pActivity 5.38); PPARG (biochemical pActivity 7.4)
(22S)-Hydroxycholesterol: NR1H3 (biochemical pActivity 6.75); NPC1L1 (cellular pActivity 5.54); RORC (cellular pActivity 7.7)
GW6340: NR1H3 (biochemical pActivity 6.86)
GSK3987: NR1H3 (biochemical pActivity 7.06; cellular pActivity 7.0); NR1H2 (biochemical pActivity 7.08)
BDBM50177012: NR1H3 (biochemical pActivity 7.32; cellular pActivity 6.59); NR1H2 (biochemical pActivity 8.61; cellular pActivity 7.28)
PD084668: NR1H3 (biochemical pActivity 7.42); NR1H2 (biochemical pActivity 6.31)
PD080985: NR1H3 (biochemical pActivity 7.6); NR1H2 (biochemical pActivity 8.31; cellular pActivity 6.25)
PD080915: NR1H3 (biochemical pActivity 7.89); NR1H2 (biochemical pActivity 6.5)
PD082747: NR1H3 (biochemical pActivity 8.05); NR1H2 (biochemical pActivity 8.74; cellular pActivity 6.55)
PD081420: NR1H3 (biochemical pActivity 8.24); NR1H2 (biochemical pActivity 6.89)
PD083755: NR1H3 (biochemical pActivity 8.25); NR1H2 (biochemical pActivity 5.82)
PD083021: NR1H3 (biochemical pActivity 8.25); NR1H2 (biochemical pActivity 6.86)
PD084573: NR1H3 (biochemical pActivity 8.27); NR1H2 (biochemical pActivity 6.61)
PD081177: NR1H3 (biochemical pActivity 8.38); NR1H2 (biochemical pActivity 7.03)
PD080690: NR1H3 (biochemical pActivity 8.4); NR1H2 (biochemical pActivity 7.35)
PD083145: NR1H3 (biochemical pActivity 8.57); NR1H2 (biochemical pActivity 7.47)
PD082460: NR1H3 (biochemical pActivity 8.62); NR1H2 (biochemical pActivity 7.46)
PD084870: NR1H3 (biochemical pActivity 8.82); NR1H2 (biochemical pActivity 7.58)
LARSUCOSTEROL: NR1H3 (cellular pActivity 4.9)
PD187153: NR1H3 (cellular pActivity 5.12)
PD217758: NR1H3 (cellular pActivity 5.4)
PD187155: NR1H3 (cellular pActivity 5.54)
PD218314: NR1H3 (cellular pActivity 5.7); NR1H2 (cellular pActivity 6.08)
PD187156: NR1H3 (cellular pActivity 6.7)
PD246697: NR1H3 (cellular pActivity 6.85); NR1H2 (cellular pActivity 6.0)
Vonafexor: NR1H4 (agonist)
FEXARAMINE: NR1H4 (agonist, inhibitor; biochemical pActivity 6.6; cellular pActivity 6.06)
